microRNA set: SPPL2B
Species: Homo sapiens
Database: miEAA, NPInter mature

microRNAs (12):
hsa-miR-532-3p, hsa-miR-199b-5p, hsa-miR-199a-5p, hsa-miR-3129-5p, hsa-miR-184, hsa-miR-3194-5p, hsa-miR-491-3p, hsa-miR-877-3p, hsa-miR-129-5p, hsa-miR-744-3p, hsa-miR-1202, hsa-miR-15b-5p
